SERPINA1
Homo sapiens, Enrichr library BioPlex 2017

Set type: proteins that physically interact with the named protein or belong to its complex
Resource: http://bioplex.hms.harvard.edu/

Genes (13):
PLK2 ZNF558 ALDH2 DDX31 ICE2 HSPA8 CA8 DDX19B MAPK6 UPF3A GDPD1 GOT1L1 SNX27
